# SERPINA3

Organism: Homo sapiens
Source: Enrichr library BioPlex 2017
Set type: proteins that physically interact with the named protein or belong to its complex
Resource: http://bioplex.hms.harvard.edu/

Genes (10):
CDK15, DDX19B, DDX31, GDPD1, MPI, PHAF1, SINHCAF, SNX27, TBC1D22B, ZIC1
